Cell type: Endothelial cell, Neural tube, Medulloblastoma
Species: Mus musculus
Database: CellMarker 2.0
Cell Ontology: CL:0000115
Papers: Single-cell spatial transcriptomic analysis reveals common and divergent features of developing postnatal granule cerebellar cells and medulloblastoma. BMC biology 2021 (PMID 34210306)
Tissue: Neural tube
Condition: Medulloblastoma

Marker genes (2):
- Cldn5 (claudin 5): experiment (PMID 34210306)
- Cdh5 (cadherin 5): experiment (PMID 34210306)
